GO term: cell cortex of non-growing cell tip
Species: Candida albicans SC5314
Database: Gene Ontology annotations
Description: The region directly beneath the plasma membrane at the cell tip at which no growth takes place.
Identifier: GO:0140472
Parent terms: is a cell cortex of cell tip; part of non-growing cell tip
Aspect: cellular component
Evidence codes: IEA electronic annotation

Genes annotated directly (2):
- CAALFM_C106700WA (uncharacterized protein): located in, IEA
- GLC7 (type 1 serine/threonine-protein phosphatase catalytic subunit): located in, IEA
